Organism: Homo sapiens
Source: Probes & Drugs

Targets (42):
- AURKA (aurora kinase A): biochemical pActivity 7.1
- AURKB (aurora kinase B): biochemical pActivity 6.74
- BLK (BLK proto-oncogene, Src family tyrosine kinase): biochemical pActivity 6.9
- CSF1R (colony stimulating factor 1 receptor): biochemical pActivity 6.0
- CSNK1D (casein kinase 1 delta): biochemical pActivity 6.16
- EGFR (epidermal growth factor receptor): biochemical pActivity 7.82; cellular pActivity 6.21
- EPHA2 (EPH receptor A2): biochemical pActivity 6.72
- ERBB2 (erb-b2 receptor tyrosine kinase 2): biochemical pActivity 7.67; cellular pActivity 6.17
- ERBB4 (erb-b2 receptor tyrosine kinase 4): biochemical pActivity 7.98
- FGFR1 (fibroblast growth factor receptor 1): biochemical pActivity 6.4
- FLT4 (fms related receptor tyrosine kinase 4): biochemical pActivity 7.24
- FRK (fyn related Src family tyrosine kinase): biochemical pActivity 7.5
- FYN (FYN proto-oncogene, Src family tyrosine kinase): biochemical pActivity 7.0
- GSK3A (glycogen synthase kinase 3 alpha): biochemical pActivity 5.4
- GSK3B (glycogen synthase kinase 3 beta): biochemical pActivity 6.1
- HIPK4 (homeodomain interacting protein kinase 4): biochemical pActivity 6.5
- IGF1R (insulin like growth factor 1 receptor): biochemical pActivity 8.0; cellular pActivity 6.7
- INSR (insulin receptor): biochemical pActivity 7.25
- KDR (kinase insert domain receptor): biochemical pActivity 7.57
- LCK (LCK proto-oncogene, Src family tyrosine kinase): biochemical pActivity 7.43
- LYN (LYN proto-oncogene, Src family tyrosine kinase): biochemical pActivity 7.99
- MAP3K20 (mitogen-activated protein kinase kinase kinase 20): biochemical pActivity 6.7
- MAP4K2 (mitogen-activated protein kinase kinase kinase kinase 2): biochemical pActivity 7.1
- MAP4K4 (mitogen-activated protein kinase kinase kinase kinase 4): biochemical pActivity 7.3
- MAP4K5 (mitogen-activated protein kinase kinase kinase kinase 5): biochemical pActivity 8.3
- MAPK8 (mitogen-activated protein kinase 8): biochemical pActivity 6.6
- MAPK9 (mitogen-activated protein kinase 9): biochemical pActivity 7.6
- MINK1 (misshapen like kinase 1): biochemical pActivity 5.8
- NEK2 (NIMA related kinase 2): biochemical pActivity 6.51
- PAK1 (p21 (RAC1) activated kinase 1): biochemical pActivity 6.29
- PRKD2 (protein kinase D2): biochemical pActivity 5.1
- PRKD3 (protein kinase D3): biochemical pActivity 5.5
- PTK2 (protein tyrosine kinase 2): biochemical pActivity 6.3
- RET (ret proto-oncogene): biochemical pActivity 7.7
- SLK (STE20 like kinase): biochemical pActivity 7.1
- SRC (SRC proto-oncogene, non-receptor tyrosine kinase): biochemical pActivity 6.86
- SRMS (src-related kinase lacking C-terminal regulatory tyrosine and N-terminal myristylation sites): biochemical pActivity 6.1
- SRPK1 (SRSF protein kinase 1): biochemical pActivity 5.4
- STK3 (serine/threonine kinase 3): biochemical pActivity 6.2
- SYK (spleen associated tyrosine kinase): biochemical pActivity 6.2
- TAOK1 (TAO kinase 1): biochemical pActivity 6.6
- TYK2 (tyrosine kinase 2): biochemical pActivity 6.0

Compound: PD085980
